Organism: Homo sapiens
Source: miEAA, miRBase Seed family mature

microRNAs (1):
- hsa-miR-4282

microRNA set: AAAAUUU
